microRNA set: F10
Species: Homo sapiens
Database: miEAA, NPInter mature

microRNAs (4):
hsa-miR-1291 hsa-miR-3193 hsa-miR-877-3p hsa-miR-1236-3p
